Hylarana nigrovittata: curated Gene Ontology annotations
Source: UniProt-GOA
Evidence codes: IDA direct assay

defense response to Gram-negative bacterium (biological process, GO:0050829)
- P86093 (Ranakinin-N): NOT involved in, IDA PMID:17994619

defense response to Gram-positive bacterium (biological process, GO:0050830)
- P86093: NOT involved in, IDA PMID:17994619

defense response to fungus (biological process, GO:0050832)
- P86093: NOT involved in, IDA PMID:17994619

positive regulation of muscle contraction (biological process, GO:0045933)
- P86093: involved in, IDA PMID:17994619

extracellular region (cellular component, GO:0005576)
- P86093: located in, IDA PMID:17994619
